GO term: nucleotide-excision repair, preincision complex assembly
Species: Rattus norvegicus
Database: Gene Ontology annotations
Description: The aggregation, arrangement and bonding together of proteins on DNA to form the multiprotein complex involved in damage recognition, DNA helix unwinding, and endonucleolytic cleavage at the site of DNA damage. This assembly occurs before the phosphodiester backbone of the damaged strand is cleaved 3' and 5' of the site of DNA damage.
Identifier: GO:0006294
Synonyms: nucleotide-excision repair, preincision complex formation
Parent terms: is a protein-DNA complex assembly; part of nucleotide-excision repair
Aspect: biological process
Evidence codes: IBA biological aspect of ancestor; ISO sequence orthology

Genes annotated directly (2):
- LOC120103497 (general transcription factor IIH subunit 5-like): involved in, IBA
- Gtf2h5 (general transcription factor IIH subunit 5): acts upstream of or within, ISO | involved in, IBA
